microRNA set: RP4-550H1.6
Species: Homo sapiens
Database: miEAA, NPInter precursor

microRNAs (4):
- hsa-mir-1260a
- hsa-mir-1260b
- hsa-mir-4449
- hsa-mir-612
